Organism: Homo sapiens
Source: Harmonizome dataset HMDB Metabolites of Enzymes
Set type: metabolite
Association: protein-metabolite associations by manual literature curation
Measurement: association by literature curation

Genes (11):
ALDH3B2, ADH5, ADH1C, ADH1A, ADH7, ADH6, ADH4, ALDH3B1, ADH1B, ALDH3A1, ALDH1A3

Set: Chloral hydrate
An organochlorine compound that is the hydrate of trichloroacetaldehyde. (Chemical Entities of Biological Interest Ontology, CHEBI_28142)
Link: http://www.hmdb.ca/metabolites/HMDB60451
